Organism: Homo sapiens
Source: miEAA, GO Annotations indirect mature

microRNAs (31):
- hsa-miR-4799-5p
- hsa-miR-30e-5p
- hsa-miR-30a-5p
- hsa-miR-26b-5p
- hsa-miR-7114-3p
- hsa-miR-3646
- hsa-miR-633
- hsa-miR-4495
- hsa-miR-362-3p
- hsa-miR-3941
- hsa-miR-125a-5p
- hsa-miR-126-3p
- hsa-miR-30b-5p
- hsa-miR-1252-3p
- hsa-miR-543
- hsa-miR-4666a-5p
- hsa-miR-8485
- hsa-miR-451b
- hsa-miR-34a-5p
- hsa-miR-4520-5p
- hsa-miR-30d-5p
- hsa-miR-23a-3p
- hsa-miR-603
- hsa-miR-30c-5p
- hsa-miR-373-3p
- hsa-miR-140-5p
- hsa-miR-329-3p
- hsa-miR-1228-3p
- hsa-miR-1180-5p
- hsa-miR-126-5p
- hsa-miR-33a-5p

microRNA set: response to manganese ion (GO:0010042)
